Organism: Homo sapiens
Source: DisGeNET, all sources
Class: Disease or Syndrome

Score 0.3 or more (1):
CPOX

Score below 0.1, mostly text-mined (12):
CPO, ALAS1, AMBP, CSF2, HIF1A, HRC, LAMC2, PPOX, PRSS1, PTPN6, ACSM3, AIP

Disease: Hereditary Coproporphyria
UMLS: C0162531
